acetylalkylglycerol acetylhydrolase activity
Macaca mulatta, Gene Ontology annotations

Catalysis of the reaction: 2-acetyl-1-alkyl-sn-glycerol + H2O = 1-alkyl-sn-glycerol + acetate + H+.

Identifier: GO:0047378
Parent terms: is a carboxylic ester hydrolase activity
Aspect: molecular function
Evidence codes: IEA electronic annotation

Genes annotated directly (1):
- NCEH1 (neutral cholesterol ester hydrolase 1): enables, IEA
